# Lung-vascular Associated Smooth Muscle Cell

Organism: Homo sapiens
Source: Enrichr library Tabula Sapiens
Set type: marker genes of a cell type
Resource: https://tabula-sapiens-portal.ds.czbiohub.org/

Genes (99):
RPL28, RPL32, TIMP1, MGP, ECRG4, TAGLN, RPL29, RPL18, RPL19, MYL12A, MT-ND4, MYL9, B2M, VIM, PPP1R14A, FTH1, MYH11, RPS19, C11orf96, IGFBP7, MT-ND3, LGALS1, DSTN, MT-ND2, SPARCL1,
TPM2, RPS13, TXNIP, JUND, TPT1, JUN, RPL41, RPS27A, RPL10A, GPX3, ACTG1, MT-CO1, RPL35A, RPS28, RPS18, RPS15, TPM1, RPL8, RPS14, TMSB4X, RPS6, FAU, FTL, RPS3, EIF1,
RPL18A, RPS4X, RPS3A, MYL6, MT-ND1, ACTA2, RPS24, IGFBP6, S100A6, CST3, CCN5, MT-CO2, RPL3, RPS8, RPL13A, MT-CYB, RPS16, MT-ATP6, RPS23, RPS7, TMSB10, CALM2, EEF1A1, MT-CO3, RPS9,
RPS15A, RPL12, H3-3B, A2M, CD63, RPL34, RPL11, PTMA, RPS2, IGFBP5, CCN2, RPL9, RPLP1, TIMP3, RPL30, CALD1, CAV1, CEBPD, FOS, RPS27, MT2A, RPL7A, MT1E, APOE
